Organism: Homo sapiens
Source: DoRothEA, low-confidence levels D and E
Confidence scale: A (highest, curated) to E (lowest, predicted from motifs or co-expression)

Confidence E, positive mode of regulation (511):
AARSD1, ABCA5, ABCC10, ABCD4, ABHD18, ACSF3, ACTR5, ADAM32, ADAT2, ADCK5, ADPGK, AFMID, AGAP4, AGAP6, AGAP9, AKAP17A, AKR7A3, ALG13, ALKBH6, ALPK1, ANAPC2, ANKHD1, ANKHD1-EIF4EBP3, ANKLE2, ANKMY1,
ANKRD10, ANKRD36, ANKRD36B, ANKZF1, AP1G1, AP1G2, ARFIP2, ARGLU1, ARHGEF39, ARL17A, ARMCX5, ARRDC1, ASB14, ASXL1, ATAD2B, ATAD3B, ATAD5, ATAT1, B3GAT2, B4GALNT2, BBIP1, BCL2L15, BLNK, BRWD3, BTAF1,
C1orf159, C5orf34, C8orf44, CACNA1F, CALML6, CAPZA1, CASP10, CASP2, CASP8, CATSPER2, CATSPERG, CCAR1, CCDC125, CCDC17, CCDC18, CCDC183, CCDC57, CCDC66, CCL28, CCNL1, CCNL2, CCNT2, CCZ1, CDK11A, CDK5RAP1,
CDK5RAP3, CDRT4, CENATAC, CENPV, CEP43, CEP57, CEP83, CEP95, CHD1L, CHFR, CHKB, CHMP4A, CLCN5, CLEC4A, CLK2, CMC1, CNOT9, CNTD1, COA1, COMMD3, COQ4, CORO7, COX18, COX6B2, CPSF4,
CRIPAK, CSTF3, CWF19L1, CXorf38, CXorf65, CYP2C8, CYP2R1, DBF4, DCAF15, DCAF16, DCP2, DCST1, DDHD1, DDTL, DDX17, DDX39B, DDX5, DDX55, DEF6, DGKA, DMTF1, DNAH1, DNAH14, DNM2, DONSON,
DPH7, DUS1L, DYNC1H1, DYNLL2, DYNLRB1, EDEM1, EIF2B5, EIF4A1, EME2, EML3, EML4, ENOSF1, ENTPD4, EOLA2, EP400P1, ERCC5, ETNK1, EXOC1, EXOSC10, EXOSC8, EZH2, FAM221A, FANCD2, FANCL, FLVCR1,
FNBP4, FSAF1, FYRD1, GAK, GATAD1, GEN1, GGA2, GLI4, GLMN, GLYCTK, GNB1, GOLGA8A, GON4L, GORAB, GPCPD1, GPHRB, GRIPAP1, GSAP, GSTK1, GTF2IRD2, GTF3C2, GTPBP3, HAUS7, HDAC10, HELLS,
HMGXB3, HNRNPH1, HPS4, HSPB8, HSPBAP1, INO80D, INTS6L, IQCB1, IRAK4, IRF3, IST1, KATNBL1, KDM4C, KHDC4, KIAA0319L, KNTC1, KRABD5, L3MBTL1, LARP4B, LAT, LEAP2, LETMD1, LGALS8, LIG1, LIMK2,
LMBR1L, LPXN, LRIG2, LRP5L, LRRC39, LSM8, LTB4R, LTO1, LUC7L2, MAPKAPK5, MARCHF1, MBD1, MBD4, MCM9, MCTP2, MDM4, METTL17, METTL3, MFSD8, MGME1, MIA2, MICAL1, MITD1, MIX23, MMS22L,
MOGS, MOV10, MPZL3, MROH1, MRRF, MSH5, MSL3, MSS51, MST1, MTF2, MTG1, MTRF1, MXD3, MYL5, MYO19, MYSM1, N4BP2L2, NAA25, NAA40, NCBP3, NDST2, NEK8, NEU3, NFATC2IP, NFE2L3,
NGRN, NHLRC3, NIPAL2, NKTR, NOL8, NOXRED1, NPIPA1, NPIPB3, NPIPB4, NPIPB5, NR2C1, NT5C, NUP107, NUP43, NUP85, ODF2L, ODR4, OGA, OGFOD2, ORC2, ORMDL1, OSBPL2, OSBPL3, OSBPL7, OSGEP,
OVGP1, PABPC1L, PAN3, PARP12, PARVA, PASK, PAXBP1, PBX4, PCBD2, PCBP1, PCF11, PCGF3, PDE6C, PDE8A, PGAP3, PHF11, PHKG2, PI4K2B, PIAS2, PICK1, PIDD1, PIGB, PIGL, PLEKHH1, PLPP5,
PMFBP1, PNKP, PNN, POLE2, POLM, POLR2H, POU5F1, PPIL2, PPP1R3E, PRDM15, PRPF3, PRPF38B, PRPF39, PRR3, PRR4, PSME3IP1, PTPN18, PTPN2, PTPN22, R3HCC1L, RAB2B, RAB4B, RABGGTB, RAD9A, RAPGEF6,
RARS2, RASA2, RBIS, RBM25, RBM34, RBM5, RELCH, RHOT2, RINT1, RIPK3, RNASEK, RNF149, RNF32, RPAIN, RRAGA, S100PBP, SAPCD1, SCLY, SCML1, SEC61A2, SECISBP2, SENP6, SEPSECS, SETD4, SFT2D1,
SGSH, SGSM3, SLC16A6, SLC22A15, SLC23A1, SLC25A17, SLC26A6, SLC26A8, SLC30A7, SLC35H1, SLC4A8, SLTM, SNRPA1, SP140L, SPATA6L, SPDYE5, SPG7, SPPL2B, SREK1, SRSF11, SRSF2, SRSF4, SS18L1, STAC3, STRADA,
STRC, STX18, SULT1A3, TAF11, TAF1D, TARBP1, TAS2R14, TBC1D32, TCAF2, TCERG1, TEN1-CDK3, TENT2, TENT4A, THOC1, THUMPD2, TIGD1, TMEM116, TMEM134, TMEM138, TMEM161B, TMEM165, TMEM168, TMEM266, TMEM41B, TNFRSF14,
TPH1, TRABD, TRAF5, TRAPPC14, TRIM38, TRIT1, TRMT13, TRMU, TRPC4AP, TSEN54, TSGA10, TTC13, TTC17, TTC19, TTLL4, TUT1, TVP23C, TXK, TYK2, TYW5, U2AF1, UBA5, UGGT2, ULK3, UNC5CL,
USF1, USP15, USP3, USPL1, VCPKMT, VPS33B, VPS36, VPS53, WDR37, WDR55, WDR75, WDR91, WRAP73, XPNPEP1, XRCC3, YJU2B, YTHDC2, ZBED5, ZBTB48, ZC3H11D, ZC3H8, ZCCHC8, ZDHHC6, ZFAND3, ZFC3H1,
ZFYVE27, ZGRF1, ZKSCAN1, ZMIZ2, ZMYM2, ZMYM6, ZNF101, ZNF121, ZNF124, ZNF133, ZNF141, ZNF160, ZNF169, ZNF18, ZNF195, ZNF207, ZNF224, ZNF226, ZNF254, ZNF26, ZNF276, ZNF280C, ZNF300, ZNF326, ZNF33A,
ZNF354B, ZNF431, ZNF432, ZNF433, ZNF439, ZNF44, ZNF440, ZNF445, ZNF461, ZNF506, ZNF518A, ZNF529, ZNF587, ZNF600, ZNF621, ZNF638, ZNF655, ZNF662, ZNF675, ZNF682, ZNF7, ZNF726, ZNF736, ZNF738, ZNF773,
ZNF789, ZNF814, ZNF839, ZNF841, ZNF875, ZNG1A, ZNG1C, ZNG1E, ZNG1F, ZRANB2, ZUP1

Transcription factor: ZNF700 (zinc finger protein 700)
